Organism: Xenopus tropicalis
Source: Gene Ontology annotations
Aspect: molecular function
Evidence codes: IBA biological aspect of ancestor; IEA electronic annotation

Genes annotated directly (1):
- ids (iduronate 2-sulfatase): enables, IEA; IBA

GO term: iduronate-2-sulfatase activity
Catalysis of the hydrolysis of the 2-sulfate groups of the L-iduronate 2-sulfate units of dermatan sulfate, heparan sulfate and heparin.
Identifier: GO:0004423
Synonyms: iduronate-2-sulphatase activity
Parent terms: is a sulfuric ester hydrolase activity
